Organism: Homo sapiens
Source: ChEA3 tissue library, hematopoietic
Content: genes co-expressed with the factor in samples of this tissue

Co-expressed genes (300):
TUBB4BP5, CTD-2526L21.3, PHC1, RP11-955H22.4, RP11-617O8.1, MTND5P6, CTC-398G3.6, ZNF292, AP000889.1, RALGAPA1, CLIC4P2, MTND6P8, F2RL2, DLEC1P1, RAD18, SNX2, PMEL, PCDHGB7, DHRS4L1, BLZF2P, EN2, MTND6P12, MED14P1, RPL21P133, CT47B1,
RPL12P11, IRGQ, RP13-347D8.7, DPPA3P1, CFL1P7, RP1-321E8.4, TP53INP1, MLH3, BPIFA4P, CTD-2342N23.2, RP11-130L8.3, MTND5P2, KIF27, RP11-927P21.11, ZNF600, CTD-2272D18.2, LRIG1, JAM2, ENTPD4, AC006499.6, EIF4A2, INO80, TRPV1, CADPS2, IGHV3-22,
RP11-119H12.1, RPL7P39, AC009133.22, ILDR1, RP11-688H10.1, CARM1LP, CDK19, HEATR6, GLRXP1, PIRT, SERP2, B3GALT2, WFS1, NDUFA5P11, PLEKHG6, CCDC169-SOHLH2, CYGB, ATPAF1, GCLM, ZFPL1, RDX, ARL17A, HMGB1P32, POGK, AC007395.4,
DCPS, DNAJA1P2, LRBA, ZNF14, RP13-198D9.4, RP5-1073F15.1, NIPSNAP3B, SMTNL1, OSTF1, GLS2, PHB1P6, RP11-345K20.2, MISP, RP11-734C14.2, UBE2CP1, RP11-652G5.2, RAC1P4, TMEM35B, RANBP6, RP11-313H3.1, PMCH, LCN6, KRTAP21-3, MTND6P18, CLDN4,
IGHVII-74-1, GRM4, RP11-294C11.3, ZNF304, LMO7, PDE12, AGGF1P8, TPI1P4, ZNF280B, RGPD8, RP11-734E19.1, KLHL14, RP11-398J16.1, IQCN, AC114755.7, AIMP1, ALKBH3, AF196972.3, ABCC12, ZRSR2, ANKDD1A, CCDC28A, BBS9, RP11-1118M6.2, AP003385.2,
SETD4, AC079807.3, RP11-113C12.8, CTD-2012B7.1, AC002056.3, POFUT3, NDUFA5P12, GTF2IRD2B, RP11-98J23.1, AC092580.1, RP5-926E3.1, RP11-667M19.4, RABEPK, PYGM, FLJ42102, RP11-1217F2.17, PHLDB2, MTND2P15, AF228730.13, AC024560.3, KANK4, DNTTIP2, HNRNPCP6, TAC4, APOOP5,
PPIAP23, RARS2, PSENEN, BBS2, NFKB1, CNTNAP5, AL358852.1, QRSL1P3, STYXL1, IL19, TEKT3, EEF1GP3, CYB561D1, MCOLN3, CAND1, CLCN3P1, GALNT16, OSTCP2, CLMN, AC009065.1, PCDHB14, KATNAL1, RP11-213G2.1, SOHLH2, TMEM108,
RPL23AP31, DLEU1, OR7E7P, KRABD5, ATP8A1, RP11-732A19.1, RP11-532L16.1, PTPDC1, SV2C, RPL23AP18, C16orf89, GOLGA8UP, SOCS5P4, CTB-187L3.1, GTPBP8, FAM74A4, FER1L4, AC008565.1, ZNF599, NPTXR, TNIP3, RP4-635A23.4, WDR20, U2AF1, G6PC1,
ZNF669, SYTL4, RP11-374M1.7, LEPROTL1, MTND5P29, HSBP1, RP4-800M22.1, CCT6A2P, DMGDH, AC090453.1, SPAAR, CTD-2325A15.3, NEMF, YY1AP1, OR4A5, LAMB4, NIFKP3, RP11-539G18.1, SERPINI1, CCDC38, YPEL2, DNAJB1P1, CTNND2, ZNF827, RIPPLY3,
RP11-91K8.2, UBE2V1P10, RC3H1, ARHGAP1, SAP18P3, RDH8, VPREB3, ZMYM5, RP3-357I16.1, SYCP1, ZNF33A, DEPDC1, ABCG5, OR7E154P, SLC25A16, ZNF680, MCOLN1, P2RX6, HMGB3P30, ARHGDIG, RP11-43P5.1, WWP1, MORF4L1P5, CNN3, FAM180B,
MTND6P7, NPY, KRR1P1, XKRYP3, RPSAP18, GMPR2, NACA4P, CTXND1, YLPM1, RP11-793H13.10, SLC51A, PDK1, FBLN7, RP11-216P16.6, GATAD2B, ZNF725P, PPP6R3, GPLD1, SH3BGR, RP11-304F15.5, SMAD2, RP11-1148O4.1, NPPC, HLA-G, RIMS3,
IGSF22, PSRC1, BTBD7, SLCO4C1, FUBP1, DNAL1, ZNF724, AC007347.1, AC011816.1, SLC25A1P5, NDRG4, LMX1B, ATP9B, STARD6, ARGFX, RP11-9J18.1, TMBIM6, N4BP2L2, SLC28A2, APOL2, AP000350.10, SPINT3, EGFEM1P, BEND7, TEX21P

Transcription factor: HMBOX1 (homeobox containing 1)
